Organism: Gallus gallus
Source: Gene Ontology annotations
Aspect: biological process
Evidence codes: IEA electronic annotation

Genes annotated directly (1):
- NPR2 (natriuretic peptide receptor 2): involved in, IEA

GO term: genitalia morphogenesis
The process in which the anatomical structures of genitalia are generated and organized. The genitalia are the organs of reproduction or generation, external and internal.
Identifier: GO:0035112
Parent terms: is a developmental process involved in reproduction; is a animal organ morphogenesis; part of genitalia development
